HPO Gene-Disease Associations
Organism: Homo sapiens
Source: Harmonizome
Phenotype-causing gene mutations of human phenotypes from disease knowledgebases

## eeg with abnormally slow frequencies
EEG with abnormally slow frequencies. (Human Phenotype Ontology, HP_0011203)
Genes: CYP27A1

## right atrial isomerism
Right atrial isomerism is characterized by bilateral triangular, morphologically right atrial, appendages, both joining the atrial chamber along a broad front with internal terminal crest. (Human Phenotype Ontology, HP_0011536)
Genes: GDF1

## abnormal shape of the palpebral fissure
The presence of an abnormal shape of the palpebral fissure. (Human Phenotype Ontology, HP_0200005)
Genes: NDN, NSDHL, SNRPN, UBE2A

## chronic active hepatitis
Genes: AIRE, ALMS1

## corneal neovascularization
Genes: NLRP1

## multicentric ossification of proximal humeral epiphyses
Genes: DYM

## ureteropelvic junction obstruction
Blockage of urine flow from the renal pelvis to the proximal ureter. (Human Phenotype Ontology, HP_0000074)
Genes: DHCR7, HNF1B, HOXA13, HOXD13, KMT2D, PIGL

## cystoid macular edema
OMIM mapping confirmed by DO. [SN]. (Human Disease Ontology, DOID_4447)
Genes: DHDDS, NOD2, PDE6G

## noninflammatory macular atrophy
Genes: AIPL1

## capitate-hamate fusion
Genes: ATP7A, EVC, EVC2, FGFR3, FLNA

## punctate palmoplantar hyperkeratosis
Genes: KRT5

## progressive psychomotor deterioration
Genes: GLB1, HEXB

## peripapillary chorioretinal atrophy
Chorioretinal atrophy concentrated around the optic papilla (i.e., the optic nerve head). (Human Phenotype Ontology, HP_0007950)
Genes: NRL, TEAD1

## agenesis of cerebellar vermis
Congenital absence of the vermis of cerebellum. (Human Phenotype Ontology, HP_0002335)
Genes: CEP290, INPP5E, MVK, RNU4ATAC, TFAP2A, TMEM216

## pallidal degeneration
Neurodegeneration involving the globus pallidus,a part of the basal ganglia that is involved in the regulation of voluntary movement. (Human Phenotype Ontology, HP_0007132)
Genes: PANK2

## pontocerebellar atrophy
Atrophy affecting the pons and the cerebellum. (Human Phenotype Ontology, HP_0006879)
Genes: DPM1, SETX

## type 1 muscle fiber atrophy
Atrophy (wasting) affecting primary type 1 muscle fibers. This feature in general can only be observed on muscle biopsy. (Human Phenotype Ontology, HP_0011807)
Genes: EMD

## progeroid facial appearance
A degree of wrinkling of the facial skin that is more than expected for the age of the individual, leading to a prematurely aged appearance. (Human Phenotype Ontology, HP_0005328)
Genes: ERCC3, ERCC6, ERCC8, WRN

## bilateral triphalangeal thumbs
A bilateral form of triphalangeal thumb. (Human Phenotype Ontology, HP_0005707)
Genes: FGF10, FGFR2, FGFR3

## generalized osteoporosis with pathologic fractures
Genes: LMNA

## chronic acidosis
Longstanding abnormal acid accumulation or depletion of base. (Human Phenotype Ontology, HP_0012468)
Genes: BCS1L, GSS, PDHA1, SLC2A2

## abnormally straight spine
The absence of the normal curvature of the vertebral column. (Human Phenotype Ontology, HP_0100795)
Genes: HSPG2

## scapuloperoneal myopathy
A muscular dystrophy which begins at the lower legs and affects the shoulder region earlier and more severely than distal arm. (Human Disease Ontology, DOID_0060253)
Genes: MYH7

## submucous cleft soft palate
A cleft of the muscular (soft) portion of the palate that is covered by mucous membrane. Soft-palate submucous clefts are characterized by a midline deficiency or lack of muscle tissue. (Human Phenotype Ontology, HP_0011819)
Genes: KCNK9

## nonepidermolytic palmoplantar keratoderma
A palmoplantar keratosis characterized by a well-demarcated, symmetric keratoderma located_in palms and located_in soles. (Human Disease Ontology, DOID_0050428)
Genes: KRT1

## corneal guttata
Corneal guttata are droplet-like accumulations of non-banded collagen on the posterior surface of Descemet's membrane. The presence of focal thickenings of Descemet's membrane histologically named guttae. Cornea guttata can be easily diagnosed in vivo and ex vivo by means of specular microscopy as it gives dark areas where no endothelial cells are visible. (Human Phenotype Ontology, HP_0012038)
Genes: COL8A2, ZEB1

## limb pain
Chronic pain in the limbs with no clear focal etiology. (Human Phenotype Ontology, HP_0009763)
Genes: PRKRA, TGFB1, TREX1

## bracket epiphyses
Genes: BMP2, BMPR1B, GDF5

## duodenal polyposis
Presence of multiple polyps in the duodenum. (Human Phenotype Ontology, HP_0004783)
Genes: APC

## cone-shaped epiphysis of the 1st metacarpal
A cone-shaped appearance of the epiphysis of the 1st metacarpal, producing a 'ball-in-a-socket' appearance. (Human Phenotype Ontology, HP_0010017)
Genes: IHH

